Organism: Mus musculus (genes given as human orthologs)
Source: Harmonizome dataset MPO Gene-Phenotype Associations
Set type: phenotype
Association: gene-phenotype associations from phenotyping studies of knockout mice
Measurement: association by various assays depending on phenotype

Genes (8):
- FOXC1 (forkhead box C1)
- COL1A1 (collagen type I alpha 1 chain)
- TRPS1 (transcriptional repressor GATA binding 1)
- CACNA1S (calcium voltage-gated channel subunit alpha1 S)
- RYR1 (ryanodine receptor 1)
- SC5D (sterol-C5-desaturase)
- CHSY1 (chondroitin sulfate synthase 1)
- POSTN (periostin)

Gene set: thin ribs
Ribs with a reduced diameter. (Human Phenotype Ontology, HP_0000883)
Link: http://www.informatics.jax.org/searches/Phat.cgi?id=MP:0004674
